regulation of sodium ion transmembrane transport
Mus musculus, Gene Ontology annotations

Any process that modulates the frequency, rate or extent of sodium ion transmembrane transport.

Identifier: GO:1902305
Synonyms: regulation of sodium ion membrane transport
Parent terms: is a regulation of sodium ion transport; is a regulation of monoatomic cation transmembrane transport
Regulates: regulates sodium ion transmembrane transport
Child terms with annotated genes: negative regulation of sodium ion transmembrane transport (9); positive regulation of sodium ion transmembrane transport (25); regulation of sodium ion export across plasma membrane (12); regulation of sodium ion import across plasma membrane (5); regulation of sodium ion transmembrane transporter activity (14)
Aspect: biological process
Evidence codes: IC inferred by curator; IEA electronic annotation; IMP mutant phenotype; ISO sequence orthology; ISS sequence or structural similarity

Genes annotated directly (10):
- Atp2b4 (ATPase, Ca++ transporting, plasma membrane 4): involved in, IC PMID:18591664
- Bpifa1 (BPI fold containing family A, member 1): involved in, ISS; IEA; ISO
- Cav3 (caveolin 3): involved in, IEA; ISO
- Dmd (dystrophin, muscular dystrophy): involved in, IMP (occurs in cardiac muscle cell) PMID:21677768
- Fxyd1 (FXYD domain-containing ion transport regulator 1): involved in, IMP (occurs in heart) PMID:15563542
- Nedd4l (neural precursor cell expressed, developmentally down-regulated gene 4-like): involved in, ISS; ISO
- Ptpn3 (protein tyrosine phosphatase, non-receptor type 3): involved in, IEA; ISO
- Rangrf (RAN guanine nucleotide release factor): involved in, IMP PMID:23420830; IEA; ISO
- Scn5a (sodium channel, voltage-gated, type V, alpha): involved in, IEA; ISO
- Wnk1 (WNK lysine deficient protein kinase 1): involved in, IMP PMID:25113964

Genes annotated directly: involved in, ISO (5):
Bpifa5 Slmap Scn1b Snta1 Fgf12

Further genes annotated to more specific terms (31):
Agrn, Ank3, Arf1, Atp1b1, Atp1b2, Atp1b3, Camk2d, Chp1, Cnksr3, Commd1, Dnm2, Drd3, Fgf13, Fxyd2, Fxyd3, Fxyd4, Fxyd5, Fxyd6, Fxyd7, Gper1, Kcnq1, Kif5b, Nos1, Osr1, Pcsk9,
Prss8, Stk39, Tesc, Tmem168, Wnk2, Wnk3
